Organism: Drosophila melanogaster
Source: TFLink, small- and large-scale evidence (part 1 of 2)

Targets (4556):
CG10874, CG33232-RA, Atg18a, ken, prtp, solo, Hph, Cse1, CG12851, CG17660, CG42496, CG10139, veil, Spc105R, CG17919, sp3, CG33714-RA, Ae2, CG42240, CG5822, Mp, Socs36E, trio, plexA-RB, Gbs-76A,
CG7668, CG16787, mub, CG31955, mura-RC, CG9304, Hsp68, ebd1, Evi5, UQCR-C2, BicD, Scm, Dif, CG31678, ed-RA, CG11198-RA, GstZ2, CG1806, CG11714, kis-RC, CG11563, caly, Sgs3, l(2)not2, lectin-24Db,
mtd, CG9784, mu2, RpL39, CG11352-RD, PP2A-B'-RC, CG6602, mew, btd, 18w-RA, did, hng3, Swip-1, CG32276, Vps16B, ScpX, Eglp4, CG12171, Mcm10, px, tara, tkv-RC, CG17746, RecQ5, Atx2,
Pten, HP5-RB, Ugt36A1, CalpA, drpr, Tmep, comm2, CG34396, Sox14, pan, CG6983, CG14864, Uck, CG1416, SmE, CG6854, rdx, CG10581, ND-B22, CG14589, CG10859, Mpp6, DNApol-epsilon, DNApol-epsilon-RA, alph-RE, Rtnl1,
CG32767-RB, RpL11, nudC, GstO1, gcl, Nup50, melt, TP53INP, ed, Dd, dally, Klp98A, olf413, CG31704, spn-B, RYBP, MrgBP, eEF1alpha1, CG12112, CG44249, Rexo5, car, JMJD7, CG11882, CG8929,
CG1812, opa, twit, Vps39, bcn92, RFeSP, CG14879, p130CAS, CG1513, CG11872-RA, cn, H, Chchd2, CG3735, NSD, CG7156, CG11180, Med, lola, r-l, CG10365, cact, Atg3, Nf-YC, puc,
DCTN6-p27, Gtp-bp, larp, Fs(2)Ket, neur, CG6282, tzn, RnpS1, CG43103-RA, CG12617-RA, Naxe, Cyt-c-p, CG4230, CG10657, PolZ2, alt, sd, RhoGAP1A, CG15160, CG5455, rictor, 4E-T, CG43739, Alas, CG7322,
CG14971, dco, tty, CG34308, mRpL11, CG5439, Ythdc1, Agpat1, Ent1, Daxx, geminin, levy, Taf1, mgl, tgo, CG4291, eIF1, MEP-1, CG6574, hob, CG11844-RB, lap, Prestin, CG42445, Galphao,
CG9346, Pdhb, Myo61F, sut1, spdi, Abcd3, CG34132, eff, Pvf2, Pfrx-RA, CG14985-RB, Strip, pic, CG13366-RB, prod, CG13689, CG31337, CSN6, Slip1, PP2A-B'-RK, CG10348, corn, TrpRS, deltaCOP-RB, dah,
jdp, CG32066, pcs, Ptp10D, Nelf-A, S, tant, CG14223, mRpS11, Polr2M, numb, dnk, bocks, jim, Rnb, mRpL24, CG3407, Nedd8, Axud1, Mtp, fax, Gip, SMC2, imd, Act42A,
tal-AA, Cyp40, Top3alpha, spi, FucT6, dop, CG13252, cbt, cos, mt:ND4L, RpS23, ppk5, La, cdm, MESR4, Ggamma1, CG5989, Zfrp8, BcDNA.GH04637, Sgt, CG34345, velo, Tsp, HDAC6-RB, alpha-Est3-RA,
Ldh, myd, RpL36A, Dap160, Rlip, CG1532, gbb, TfIIB, stck, SPoCk, CG6583, Pask, rdog, Taf12, Nop17l, mt:ND5, Sgt1, UQCR-Q, CG17337-RA, mRpL22, CG14995-RD, hiw, pps, Aps, P5cr-2,
nub, sbm, Klp68D, lawc, CG9981, CG13510, CG2790, Cip4-RB, CG18011, sbb, CG17778, mldr, GatB, Psi, CG1998, Ada2b, CG17036, Spt6, TAF1B, CG2321, COX7C, dpr19, Elp5, CG6937, Boh2,
Nup154, CRAT, cdi, Tgs1, aph-1, CG17327, CG10433, CG4596, Unr, pbl, CG18081, trsn, CG17121, CG30197, Ndc80, grn, CG8950, Acadvl, ATPCL, CG42663-RB, Uba2, ORMDL, Sod3, CG3419, Cdc14,
Rnf11, mRpL1, scny, Pi3K68D, CG31075, Iswi, RhoGAP19D, CG16804, CrebB, CG8176, Rpn1, Cct5-RB, jigr1, Nacalpha, CG33465-RB, boi-RD, CG18549, CG1927, CG33171-RE, Naa80, CG9599, CG6664, Srrm234, ITP, Syx13,
Anp32a, PlexA, CG17600, didum, trbd, Su(z)2, CG14860, Gbp1, kra, CG6005, Spn42Da, Fur2, Abl, Nle, CG5087, CG12338-RA, Nup44A, CG33256-RA, CG15445, CG15172, BTBD9, Drip, uzip, Sarm, CkIIalpha,
CG42613, CG43658, Dhc36C, hiro, Npl4, CG33995, l(3)psg2, CG3776, Dgk, wdp, ecd, Pdcd4, Mfe2, CG32521-RA, brv3, unk, CG32762, Ocrl, CG10249-RJ, CG10332, CG44286, Targ3, Atxn7, CNT2, wus,
dgt1, Skp2, CG31999, dbr, Rcd2, Scr, Sobp, CG32452, Su(Tpl), Sfmbt, CG11791, foi, Mondo, Rac1, RhoU, NdufA3, CG12863-RA, Smyd4-3, Dip-C, Rrp6-RB, mrj, toc-RF, CG10286, PrBP, betaTub60D,
CG14613, Cbp20, CG5946, beag, SC35-RB, Indy, Dlip3, CG12772-RA, Phs, Acbp1, CG4199, CG46309, Ubc4, Btnd, beta'COP, orion, Nuf2, CG14130, CG10171, Polr2E, Pka-R1, Vhl, Syp, CG6656, Eaf6,
NaCP60E, Cnb, lace, CG11357, REPTOR, SdhA, CG7168, bin3, Svil, skd, aSMase, Efr, Mgat4a, fra, RpL19, CG16833-RB, CG14446-RA, RpS14b, aspr, Scsalpha1, RpS24, CG31720-RA, Tbc1d15-17, Npc2b, Acox57D-d,
gish, CG14995, l(2)05714-RB, CG4360, RpS19b, kuk-RB, CG14408-RC, fz3, CG31808-RC, ERR, cnc, mRpL48, Alr, CG10383, pyd, mthl14, CG10512-RA, Zw, Tbcd, Spn88Eb, CG14641, lqf, CG17754, PAPLA1, CG12081,
CG17494-RB, Rb97D, eIF4G2, HIPP1, CG9175, RN-tre, COX5B, raw, Mdh2, CG11426, CG14636, Wdr62, CG34054-RA, fra-RA, Megf8, TfIIEalpha, CG6195, CG7101, CG15202, CG4768, CG17681, CG31998-RA, Ntf-2, mamo-RC, CG46339,
CG10959, CG5877, Mtpbeta, CG12868, CG32772, scrib, Hmu, BcDNA.GH07466, Fer1HCH, CG42788, LanB1, Vta1, pico, PhKgamma-RA, CG10355, ATPsynG, CG9917, CG13912, RpL29, Diedel, mlt, Ugt36D1, Irc, Rbfox1, Mtpalpha,
Crtc, Dph2, CG10126, mnd, Rad23, eIF3f1, HP1c, Vha100-1, Bug22, lbe, CG13585, RhoGEF2-RD, CG12075, CG9752, IntS2, sti, CG6761, Mau2, FucTB, en, Pop2, RpL31, CG30116, agt, CCT2,
sel, CG14194, drn, Dh44, vig, CG31548, CG8925, Bicra, CG17186, CG30269-RA, CG30492, fz, CG8243, Atg13, CG30387-RG, Frl, CG42724, frc, CG44838, CG14935-RB, E(spl)m3-HLH, bbg, Fib, stas, p190,
CG7824, l(3)73Ah, CG5541, E5, NUCB1, CG31076, pinta, sug, Tsp29Fb, GlcAT-S, akirin, CG4853, Pak3, hebe, fng, CG45092, spin, Ptpmeg2, CD98hc, CG7512, CG9171, SCCRO3, Ctr9, HINT1, Hrb87F,
Lac, dia, eIF2Balpha, MED14, CG5276, PNUTS, PAN2, Prx3, Cadps, Arpc2, DnaJ-1, bmm, Xrp1, Ank2-RH, CG3534, Tsf2, csul, kmr, Gga, LRP1, htk, Rpn9, Adss, mino, CG7565,
BORCS7, CG31516, EMC1, Mcm2, mRpL50, ValRS, CG10011, THADA, Zdhhc8, CG15279, RPA1, CG43139, CG42306, CG14450-RA, CG6094, ey, cyp33, CG13032, dsd, Rcc1, park, cv-c, HBS1, hth, Tsp42Ea,
sax, nej, CG32264-RE, RpS28a, CG43293, mRpL45, CG14036-RA, Alp1, RpL15-RB, ebi, Spn, Cds, gammaTub37C, D19A, Mal-B2, Septin4, CG4598, CG13762-RB, Cul1, Rtnl1-RD, CG14929-RA, BcDNA.GH06193, CG8298, Tbc1d22, Spn55B,
RpL22, Fur1, G9a, CG30273-RA, CG6357, Sesn, CycB3, wcy, Sur-8, Rac2, CG33170, Su(P), RpS11, CG12560, Tpr2, Cln7, mRpS16, Fas3, CCT4, dpa, CG12290, Nup98-96, Pdp1, bon, CG7523,
RpS8, tay, MCU, GILT2, PGRP-LA, hppy, Eno, POLDIP2, Mmp1-RC, Sep4-RG, E(Pc), Atg8b, CG42486, trbl, endos, Sxl, CG5715, Prp16, CG14292-RA, ci, Rpn13, kcc, yellow-h, mmy, ERp44,
CG42327, CG5174, unc-119, Apt1, Dscam1, dlp, ATP6AP2, Pvr, CG45088, Kdm5, Ugt49B1, CG33523-RD, Treh, inaE, Zfrp8-RA, CG9300, CG9018, Chsy, RpL10Ab, l(3)82Fd-RJ, slif, CG12224-RA, Dsp1, pr, l(2)k10201,
eIF5, ap, Rox8, CG33523, mthl5, CG31637, Cyp4e2, DnaJ-H-RB, SNF4Agamma, CG11788, CG42340, mbf1, pyd-RJ, CAP, Dyrk3, enc, stan, CG13284, Nop56, stmA, Doa, ERp60, wdn, Ugt37c1-RA, CG31626,
caup, CG10284, Rbp6, Chd64, rib, nrv1, CG12024, ZnT86D, CG34347, slim, svp, Sucb-RA, 14-3-3zeta, CG17928, Atox1, CG3860, Pat1, Ndf, Dad1, mRpL33, CG18418-RA, Df31, chinmo, Camta, CG17111-RA,
dome, CG18213, xit, Ugt37C1, Apc, puf, CG5196, CG2006, crp, CG13692, CG12769-RB, Hip14, CG17026, poe, LysRS, CHKov1, Sec10, pst-RE, mnd-RE, CG16799, CG3909, CG11076, CG5973, ZIPIC, nsl1,
Srp54k, abs, Hcf, elm, CG7920, beat-IIIc, CG2159, alpha-Est3, MED6, Gs1l, p130CAS-RA, tim, CG9643, CG1265, CG7044, alpha-Est1, aru, PP2C, Eo, alpha-Est10, tup, HisRS, cenB1A-RB, dnt, pho,
CG13800-RA, Smg6, chk, CG42675, gro, Sms, KCNQ, l(1)G0469, Membrin, JhI-21, CG15097, simj, CG33947, Paics, scpr-C, milt, Vps16A, CG45085, goe, Fas2, srp, CG32813-RD, l(3)82Fd-RN, CG13087-RA, loaf,
CG6785, Vap33, Tmem214, bbx, sdt-RB, PolZ1, ATPsynF, cnn, Srp72, Elp2, Sh3beta, Lsm12a, Tfb1, trx, CG43954, Fic, CG11779-RA, Cyp4d20, CG42699, CG2991, Zyx, E3, Cont, CG43072-RA, CG6040,
Rubicon, chm-RA, ORF1, Rca1, Pms2, RhoGEF3, Dark, Nedd4, Slob, CG43886, CCDC53, CG5776, CG15362, c12.2, conv, mRpS9, bur, grau, Ptp99A, NaPi-III, CtsL4, TAF1C-like, nod, CG32955, Nurf-38,
CG42681, 312, Rme-8-RA, CG12849, CG18581, prg, dmrt93B, Idh, CG31698, Phf7, Thd1-RA, CG42394, Utx, CG17855, Usp47, CG42680, eco, CG32100, otk2, CG6154, Gprk1, tko, Pde9, cpa, CHES-1-like,
msps, NTPase, Mmp1-RD, LKRSDH, Stim, mld-RA, Ppa, EndoGI, tna, pad, msl-3, CG7275, Dek-RC, Trx2, CG10057, CG8765, CG3788, Sgs4, CG13970, RpS10b, CG12134, CG13625, CG5112, CG1492, Bsg,
Rok, l(2)gd1, CG3632, CG10444, Pvr-RF, cno, CG1575, Prosalpha7, CG17370-RC, Sf3a1, Set2, CG45087, 5-HT2A, TMS1-RA, PNPase, east, CG13001, enok-RA, ph-d-RB, CG9663, CG6006, Hsp67Ba, Arl2, mv, Spt5,
ct, Scgalpha, CG13896, l(3)neo38, deltaCOP, CG11590, polo, CG42239, GstD3, CG32705, cuff, NHP2, INPP5E, CG10260-RB, alphaTub84B, CG15611, CG31759-RC, Bx, CG12054, CG3164, CG31109, CG4970, CG32176, Set, CG3641,
Src42A, mamo, Dic1, ema, Col4a1, GlcAT-P, tsr, Ho, Cks30A, phtf, BNIP3, CG4629, sesB, Ccdc56, gukh, pirk, Tnks, CG6791, CG2310, slmo, AnxB9, PEK, Lamp1, Pglym78, CG8312,
CG2875, Sec23, CG2701, Mio-RE, Ctps, PlexB, CG14450, crb, Prosalpha5, eas, Droj2, sowah, grnd, CG17667-RB, PCB, PGRP-LF, Ran, CCKLR-17D3, zetaCOP-RA, MED27, Cdk12, Top2, shu, Lcp9, AGBE,
oc, CG15210, Naa60, Ilk, CG5555, Nup58, Gdh, kek5, CG5114, Psc, ACXD, Tpt, ash2, CG11360, shop, Cftr, MFS17, CG12541, dve, His3.3B, CG2865, Pc, Cip4, Dpit47, JIL-1,
CG6959, Tsp42El, CG6843, CG16849-RA, Fancd2, Aldh-III-RI, Pex19, mod, CG4080, CG9436, mtm, CG11815, Rop, RpL24, CG41623-RA, Piezo, UGP, kibra, Sulf1, Gfat2, CG11241, brk, Cdc27, sax-RA, cora,
MED10, CG8861, CG7148, Gbs-70E, nAChRbeta3, CG13949, GCS2alpha, vg, SCAR, Spt, Prosap, LeuRS-m, Ubi-p63E, MESR3, zpg, fliI, red, CG33725, sqz, CG15083, CG8132, CG42489, E23, p47, tud,
Usp39, Kul, regucalcin, WRNexo, blw, zfh1, AlkB, CG8419, MTA1-like, HemK1, CG11444, SCOT, CG14933, CG13124, mRpL55, Mical, itpl2, RasGAP1, Fitm, Myo31DF, vret, Acsl, mam, Mic26-27, opm,
CG10731, Paip1, Poc1, mbc, Ziz, CG32813-RC, CG14795, CG16799-RA, Argk1, RpS13, moi, Rfk, didum-RC, Mekk1, Prx5, CG30120, pk, Nepl4, Cpr, Nhe2, Mps1, Gint3, Smu1, Oatp74D, CG4860,
ro, CG6788, CG30357, ATPsynCF6, Buffy, RpL23A, Dhc64C, mud, Cpr62Ba-RB, Oscillin, 18w, CG4831, Glyat, fus, Caper, Fibp, Usf-RB, Pus1, svr, rhea, CG12010, NKAIN, Csp, Su(var)3-3, CG17977,
RpS12, CG7149, Dbp80, corto, CG2924, Mrp5, SAK, aPKC, CG4238, mol, CG13319, CG14810, eIF2Bdelta, CG32016-RC, Moca-cyp, CG7408, tsu, Rab8, CG34280, Ggt-1, Dad, Snoo, CG1360, SPoCk-RC, Smyd5,
CG14764, l(2)k14505, CG10565, elB, Got2, Prp3, CG8768, pps-RA, CG10516, dl, Tango2, Tsp42Ef, Dcr-2-RA, CG5823, zip, sprt, Ten-a, CG16751, Srp19, Cubn2, DIP1, Vml, CG9205, Adk3, CG3777,
CG11034, CG32741-RA, CG42663, vig2, Dronc, Vang, slgA, CG15019, CG15435, CG33494, Miro, Fer1HCH-RB, glo, Zip88E, CheA56a, g, SLIRP1, Rab26, Tusp, Timp, CheB42c-RA, COX8, LRR, RpL30, Ccz1,
Eaf, CG13334, SerT, CG2767, Ac78C-RA, Neos, Orcokinin, Snx1, DUBAI, Taldo, anox, mthl7, Ir60e, bip1, CG5835, Meics, CG33453, Hr78, cg-RF, ETHR-RA, CG17508, BcDNA.GH03108, Actbeta, CG18662, STUB1,
Hr96, mthl9, GstO3, Arc1, Rab18, CG7231, CG33116, Reg-2, l(1)G0320, schlank, Fdh, Pi4KIIIalpha, Vamp7, eEF5, Wdr24, Mmp2, rtv, Dok, yrt, LTV1, CG17646-RA, CG9737, Ank, CG12896, ast,
CG5151, Nsun5, prage, Vha44, l(3)mbt, nvy, CG13123, CG13886, Sf3b1, Dfd, RpS9, NKCC, GstE11, CG11597-RA, CG13339-RA, CG18135-RA, Pur-alpha, CG45071, nmo, rumi, CG14441, Rab30, Pli, TTLL5, CG8066,
CG13284-RB, CG8569, ranshi, CG42239-RA, CG13806, Nup75, CG10466, CG9536, RpL9, RpL35A, CG6330, CG31643, how, P58IPK, Vps8, Trc8, Arp3, eIF1A, CG42245-RA, Sec61alpha, CG4612, Zip102B, pie, dap, Sirt4,
lic, eIF3k, CG10237, HmgZ, PIG-Z, CG30096, Tg, SRPK-RC, CG4210, eIF2alpha, Baldspot, crol, RpL17, bam, Neb-cGP, SCAR-RA, CG8010, CG2004, Rilpl, shep, MFS10, CG15912, hop, ben, CG9216,
Elp6, mRpL13, yki, CG15861, CG15771, RpS15Aa, AGBE-RA, Fsn, CG2617, LpR2, Rap2l, sqh, vlc, Diap1, CG10283-RB, Hira, Dis3-RA, EMC2A, HmgD, anchor, Bre1, mIF2, luna, Pgant9, Hrb27C,
Sox21b, CG11362, CG14118, Ttd14, Mtap, tal-2A, mod(mdg4), Pdss2, CG9469, pnut, PIG-Wa, AANATL7, CG11964, mib2, CG11963-RB, MTF-1, zf30C, CG17078, CG6961, CG4822, kis-RA, Men-b, RpL8, CG30105, CycG,
Rsbp15, Gos28, CG7970, bor, CG17636, Prestin-RA, CG17834, Tdrd3, Nemp, Lint-1, CG7115, CG13897-RA, Tim9a, Rbsn-5, CG11537, Khc, CG10731-RA, fkh, CG34133, CTCF, CG5043, RhoGEF2, Tapdelta, Pvf3, chb,
CG2246, eIF2gamma, stx, l(3)80Fj, Ncoa6, Best2, Pgant5, CkIIalpha-i1, comm3, PMCA, rnh1, CG5758, Ack-like, Hsp70Ba, Vha36-3, CG17271, kdn, alpha-Est9, CG9727, CG3040, CG15523-RB, CG8468, CG31759, Echs1, CG5131,
CG16721, l(1)G0289, Got2-RA, RabGGTa, CG3702, BCL7-like, CG15211, Ilp8, CG13384, CG42240-RA, rudhira, CG31729, Zip48C, Rab8-RA, CG42694, xmas, sl, Mks1, CG32161, Pdk, Cap-G, RpL38, CG33155, CG1677, Hmt4-20,
CG33017, CG6424, CG6254, CG4586, dmt, cher, Surf6, ND-B18, Kr-h1, NetA, jp, tal-3A, D, CG3009, chic, CG14135, sgl, CG10237-RC, CHES-1-like-RA, RhoL, Pfas, Hil, CG11786, D2hgdh, CG15533-RA,
CG4806, Bin1, pelo, Gycalpha99B, P5CDh1, CG17124, RpS6, CG9609, AstA-R1, Setx, DCTN3-p24, fidipidine, C3G, Zip71B, CG17646, Khc-73, Elp1, CG9117, CG5180, Rhau, rgr-RA, Fkbp39, Gpdh1, CG13398, bic,
Pits, Alh-RI, Pepck, Dmel\CG30456, GstT1, GCS2beta, Nt5a, CG11790, CG8516, CG18622, CG5292, GstO2, koi-RA, Pabp2, CG15609-RE, tai-RA, ome, SP1173, Lam, S6k, Ptp61F, asun, rau, CG17838-RF, Bet3,
Efa6, CG2017, Gnptab, Cdk4, CG31619-RB, BCAS2, CG34001, dnc, CtsL1, Rme-8, sea, snRNP-U1-70K, CG33275-RC, Pomp, CG11655, Vps60, kis, mfas-RG, Fkbp14, Yeti, Tes, qkr54B, UK114, C1GalTA, bark,
CG33228, l(3)82Fd-RG, ATPsynD, Chro, Lhr, CG2906, ps, mRpS21, CG14253, Serinc, CG42674, TER94, CG18343, CG1142, CG5916, bel, msk, Idh3a, CG33679-RA, Wdr92, CG3104, fs(2)ltoPP43, Ank2, tra, unc-13,
vari-RB, mRpS7, Aats-val-RA, trr, CG7326, CG3918, Cerk, gry, RpL7, Dhpr, CG43679, Npc2a, CG6420, Mi-2, GIIIspla2, CG14411, CG43121, Mybbp1A, CG6833, CG7692, CG8818, CG10962, Map205, CG1764, CG11257-RA,
CG14762, Mul1, CG9921, mthl8, CG17209-RC, CG17838-RE, CG9003, mri, CG3609, Rabex-5, Rpn6, uri, Rpt4-RA, fuz, Traf6, CG31705, Usp30, CG7130, Pdi, PheRS-m, CycK, cyr, nAcRbeta-21C-RB, RpL18A, U3-55K,
CG18659-RA, chn, CG4942, pgant11, wit, Tusp-RC, mio, scu, CG18418, chrb, Shrm, Asator, CG32369, Spc105R-RA, CG4826, IP3K2, B52, lama, Tim17b1, CG33465, Sgs1, CG14132, CG34299, p120ctn, sordd1,
CG11779, CG11597, CG1622, Not11, CG14656-RA, CG34164, RpS18, CG30022, CG42245, flfl, CG2931, mge, kipf, CG4627, Tim8, CG5335, mon2, Nufip, Pi3K92E, put-RA, Stam, CG13970-RA, Fmr1, Sar1, CG34054,
nSMase, CG31100, fwe, SpdS, Edc3, CG7997, CG31381, eIF4A, CG32221, CG18507, CG34150, Maf1, CG5913, Pp2C1, Nhe1, CG32133-RA, CG32263-RA, CG15210-RA, speck, bys, Dhdds, CG9547, CG8036, Tsf1, MsrA,
HIP, Gp150, rpr, Spps, CG33228-RA, Syn2, Sc2, MagR, CG10663, CG5500, tej, Ogdh, Zip89B, ZAP3, Sps1, Toll-7, Sbf, trh, CG2747, Pfk, sktl, Adar, l(3)04053, Pop4, Sap130,
CG4278, CG6685, CG5126, CG2201, CG17735-RB, Dcp-1, Rpn10, eIF4E1, Hacd2, CG4678, skpB-RA, insc, MYPT-75D, Chchd3, csw, Hr3, Myd88, UQCR-11, CG9328, CG34355, smo, Gp150-RC, CG13955, Pif1A, Dup99B,
Acbp2, CG8089, Ets97D, Xrcc2, robo2, kuz, tow, Traf4, Dg, Gen, eyg, CycB, CG13667, sov, DNAlig1, Dlg5, CG17127, CG45116, CG30122-RB, Lmpt, Nprl3, mats, spict, Caf1-55, r,
IleRS-m, RpL35, CG18528, AOX3, Ntl-RB, Rim2, VhaSFD, lin, Ulp1, mfrn, CG17636-RA, Atpalpha, ND-B8, Hacd1, mfas-RJ, Best1, Myo28B1, CG2818, Larp4B, CG44098, CG7011, BcDNA.GH05095, CG6470, SmB, dhd,
RpL21, mdy, bun, CG18507-RB, alpha-Man-Ia, Glut4EF, CG4949, Tbcc, M6, AcCoAS, CG7220, Esyt2, Ubr3, CG7227, LanB2, CG32717-RA, ATPsynO, Nin, Spec2, CG13770, CG33177, CG14985, Iyd, Glyp, Wdr33,
vari, eIF4EHP, salr, Cys, RpS26, IFT52, ave, fs(2)ltoPP43-RA, msl-1, Cen, CG7974, CG15443, CG11838-RB, Tsp42Ed, GlnRS, mrva, ab, Hsp27, Prx4, thoc5, CG11333, CG14244, Act5C, CG16989, Src64B,
CG14967-RA, CG17490, Pvf1, atl, Hem, Gtpx, hts, Ac76E, Mms19, CG31650, CG18065-RA, CG14657, siz, Atg18b, NK7.1, Sdb, l(2)05714, Gbeta76C, Alhambra, NAT1, BORCS6, Syx17, Prosbeta7, RpL14, CG8924,
CG13344, Ugt316A1, Gef26-RC, wmd, CG2938, Upf1, ZnT77C, CG13014, COX7AL2, Roe1, app, CG42363-RA, CG5805, ND-PDSW, CG10344, CG31998, BcDNA.GH02712, so, Rpp20, Rrp42, MFS9, Bap55, Vha13, Ac78C, Sec61beta,
ph-d, Ubc2, SRPK-RA, GstS1, IntS1, CG32264-RF, Prosalpha2, osy, Mur11Da, Dys, Ing3, Strn-Mlck-RB, CG8180, CG33260-RC, tai, Fgop2, CG14968, CaBP1, osp, CG5191, sn, CG5674, CG14322, hoip, Usp32,
Golgin245, Rpi, Spp, Idh-RC, CG8673, TfIIA-L, mGluR, DPCoAC, Gale, CG10353-RD, ck, NdufV3, Nelf-E, Aldh-III, SoxN, CG13966-RA, Ufd1, CG46311, Pgant7, wun, EMRE, sr, Dh44-R2, dre4, M7BP,
mt:ND1, UbcE2H, scra, cad, shn, Uxs, koko-RF, galectin-RA, CG7728, me31B, Upf2, Diap2, Alg2, Mnr, mRpL16, Ptip, mtTFB1, PH4alphaEFB, CG14778-RA, retn, CG34001-RA, CG7656, Tctp, chico, Nup62,
Gbp2, RpL26, fok, shps, Nadk1b, CG13868, Dtg, betaCOP, CG44532, CG15890, CG8446, UbcE2M, Mkrn1, Bet5, AsnS, CG14990, Idgf3, Cpr51A, bru-2-RE, CG13204, UQCR-14, RtGEF, RpL10, mRpS6, Appl,
mip120, Coop, Fkbp12, Pldn, Klc, CG5250, CG17883, Fatp3, CenG1A, CG5558, Pde8, CG42260-RA, RpS5a, CG12128-RA, CG15356, Top3beta, CG7029, CG11638-RA, sax-RB, Gdap2, esc, CG2162, RpL7-like, GlcT, Jasper,
CG13917, dar1, pyr, Pif1B, CG31676, flw, AdipoR, mor, aurA, CG12974, Mpc1, CG32313, CG10947, Dyro, spir, CG8191, RpS4, SppL, COX5A, drongo-RE, Ir-RC, wdb, Acat2, Paris, Vps33B,
CG1663, Pof, GstT3, cl, 1, gus, Jhe2, CG17127-RA, lute, MP1, lilli, fl(2)d, IP3K1-RA, Ten-m, CG10738, Brca2, CG11050, gw, CG3894, CG30122, CG11138-RC, CG14995-RC, Ubqn, CG2003, CG34199,
p24-1, DCP2, Samuel, Tpst, CG13599, CG6001, Moe, Crk, Tip60, ena, sfl, Hex-A, unc-13-RC, CG43326, Ptpmeg, CG5646, CG42516, Fhos, CG14767, smg, sdk, Ptx1, dock, CG42536, wash,
CG13893, CG31098, CG3253, mura, CG1233, DnaJ-H, MFS14, vri, woc, Egfr, caps, CG31279, ph-p, Cisd2, CG43861, SecS, Reck, Rtc1, fal, blot-RB, Eip63F-1, CG5707, ssp2, CG11686, RpS16,
Fsh-RB, Tspo, CG12024-RB, CG18581-RA, CG14777, Eip75B, DAAM, CG30269, CG8892, klar, CG16936-RA, sens, CG9344, Pcl, CG3625, Lar, Jheh1, koi, CG13339, Sfp26Ad, T48, RASSF8, fabp, Dlic, CG1648

Transcription factor: Orc2 (Origin recognition complex subunit 2)
